GO term: D-amino-acid oxidase activity
Species: Xenopus tropicalis
Database: Gene Ontology annotations
Description: Catalysis of the reaction: a D-alpha-amino acid + H2O + O2 = a 2-oxocarboxylate + H2O2 + NH4+.
Identifier: GO:0003884
Parent terms: is a primary methylamine oxidase activity
Child terms with annotated genes: D-aspartate oxidase activity (1)
Aspect: molecular function
Evidence codes: IBA biological aspect of ancestor; IEA electronic annotation

Genes annotated directly (2):
- dao (D-amino-acid oxidase): enables, IEA; IBA
- ddo (D-aspartate oxidase): enables, IEA
